GO term: negative regulation of dopamine metabolic process
Species: Drosophila melanogaster
Database: Gene Ontology annotations
Description: Any process that stops, prevents, or reduces the frequency, rate or extent of the chemical reactions and pathways involving dopamine.
Identifier: GO:0045963
Synonyms: down regulation of dopamine metabolic process; down-regulation of dopamine metabolic process; downregulation of dopamine metabolic process; negative regulation of dopamine metabolism
Parent terms: is a negative regulation of amine metabolic process; is a regulation of dopamine metabolic process
Regulates: negatively regulates dopamine metabolic process
Aspect: biological process
Evidence codes: IDA direct assay; IGI genetic interaction

Genes annotated directly (1):
- Dysb (Dysbindin): involved in, IDA PMID:22049342; IGI with e PMID:22049342
